Primary hyperoxaluria type 2
Homo sapiens, Enrichr library Rare Diseases AutoRIF ARCHS4 Predictions

Set type: genes associated with a disease
Resource: https://amp.pharm.mssm.edu/geneshot/

Genes (200):
MST1P2, BHMT, IGFALS, TDO2, SAA4, PLGLB2, GBP7, AOX1, UGT1A4, UGT1A3, ADH1A, EHHADH, FGG, BHMT2, SLC25A47, APOC4-APOC2, HYAL1, SLC22A10, MAT1A, PRODH2, AADAC, SLC28A1, GCKR, ACSM2B, SERPIND1,
TAT, ASGR2, DPYS, POR, ITIH3, APOH, ABCB4, CYP2B6, GLTPD2, PCK2, AMDHD1, ACOT12, KNG1, C3P1, CYP2D6, AGXT2, CFHR4, AFM, GCGR, HP, UGT2B7, F13B, CPN2, SERPINA4, FETUB,
FMO5, F2, FGL1, CFHR1, SLCO1B1, SERPINC1, F12, UGT2B4, HPN, TF, C4B, ABCC6, FGB, GLYCTK, ANG, ITIH1, ORM1, A1BG, HABP2, TMPRSS6, HRG, CYP2C9, ALDH4A1, ASGR1, SLC22A7,
APOA5, FTCD, PROC, UGT1A9, MASP2, UGT1A1, MST1, APOC3, F7, ADH1C, RGN, RP4-608O15.3, PAH, CYP4A22, ITIH4, PGLYRP2, CYP2E1, UGT2B15, CRYAA, HGD, FMO3, DAO, SARDH, HPX, APOC2,
SERPINA7, ALB, CFB, MBL2, ORM2, CPB2, CFHR3, CYP8B1, HGFAC, BAAT, OTC, LPA, SERPINF2, ITIH2, SERPINA11, C2, HPR, DIO1, UROC1, CYP4F2, SLC22A1, SHMT1, HSD17B6, APOC1, ACSM5,
C8B, C8A, INHBC, F5, ACOX2, HAO2, ACSM2A, RBP4, C9, CFHR5, F9, APCS, C4A, SERPINA1, SERPINA10, GNMT, APOM, PLG, RP5-966M1.6, C3, G6PC1, HAO1, SULT2A1, PIPOX, KLKB1,
GJB1, APOA2, AGXT, FGA, TM4SF5, AKR1C4, UGT2B10, CFI, ABCB11, CYP4A11, SLC2A2, ARG1, GYS2, HPD, SLC10A1, C5, MTND4P20, SERPINA5, APOC4, CYP2A6, CYP2C8, AMBP, SEC16B, ABCG8, CPN1,
C4BPA, SDS, GLYATL1, F11, APOF, SLC38A3, RBP5, TFR2, CFHR2, MLXIPL, PON1, NR1H4, ADH6, FCN2, GLYAT, ANGPTL3, DMGDH, NR1I2, A1CF, HNF4A, C6, ABCG5, RDH16, VTN, ADH4
